# neurotrophin TRKA receptor binding

Organism: Rattus norvegicus
Source: Gene Ontology annotations
Aspect: molecular function
Evidence codes: IEA electronic annotation; IPI physical interaction; ISO sequence orthology

Binding to a neurotrophin TRKA receptor.

Genes annotated directly (2):
- Frs2 (fibroblast growth factor receptor substrate 2): enables, IEA; ISO
- Ngfr (nerve growth factor receptor): enables, IPI with Ntrk1 PMID:9753156

Genes annotated directly: enables, ISO (4):
- Grb2 (growth factor receptor bound protein 2)
- Pik3r1 (phosphoinositide-3-kinase regulatory subunit 1)
- Plcg1 (phospholipase C, gamma 1)
- Shc1 (SHC adaptor protein 1)

Identifier: GO:0005168
Parent terms: is a neurotrophin TRK receptor binding
